Gene set: TLR10
Species: Homo sapiens
Database: Harmonizome dataset Pathway Commons Protein-Protein Interactions
Description: toll-like receptor 10. The protein encoded by this gene is a member of the Toll-like receptor (TLR) family which plays a fundamental role in pathogen recognition and activation of innate immunity. TLRs are highly conserved from Drosophila to humans and share structural and functional similarities. They recognize pathogen-associated molecular patterns (PAMPs) that are expressed on infectious agents, and mediate the production of cytokines necessary for the development of effective immunity. The various TLRs exhibit different patterns of expression. This gene is most highly expressed in lymphoid tissues such as spleen, lymph node, thymus, and tonsil. Multiple alternatively spliced transcript variants which encode different protein isoforms have been found for this gene. [provided by RefSeq, Aug 2010] (NCBI Entrez Gene Database, 81793)
Link: http://www.ncbi.nlm.nih.gov/gene/81793
Set type: interacting protein
Association: protein-protein associations from low-throughput or high-throughput protein-protein interaction data
Measurement: association by data aggregation

Genes (14):
CAT, ECH1, F8A1, FLNA, FUT7, GLDC, IRAK1, IRAK2, IRAK4, LUC7L3, MYD88, PTPN6, TLR1, TLR2
